Organism: Xenopus laevis
Source: Gene Ontology annotations
Aspect: molecular function
Evidence codes: IEA electronic annotation; ISS sequence or structural similarity

Genes annotated directly (2):
- slc37a2.S (solute carrier family 37 (glucose-6-phosphate transporter), member 2 S homeolog): enables, IEA
- slc37a2.L (solute carrier family 37 (glucose-6-phosphate transporter), member 2 L homeolog): enables, IEA; ISS

GO term: glucose 6-phosphate:phosphate antiporter activity
Enables the transfer of a solute or solutes from one side of a membrane to the other according to the reaction: glucose 6-phosphate(out) + phosphate(in) = glucose 6-phosphate(in) + phosphate(out).
Identifier: GO:0061513
Synonyms: glucose 6-phosphate:inorganic phosphate antiporter activity
Parent terms: is a glucose-6-phosphate transmembrane transporter activity; is a hexose-phosphate:phosphate antiporter activity
